GO term: long-term synaptic potentiation
Species: Sus scrofa
Database: Gene Ontology annotations
Description: A process that modulates synaptic plasticity such that synapses are changed resulting in the increase in the rate, or frequency of synaptic transmission at the synapse.
Identifier: GO:0060291
Parent terms: is a regulation of synaptic plasticity; is a positive regulation of synaptic transmission
Aspect: biological process
Evidence codes: IBA biological aspect of ancestor; IEA electronic annotation

Genes annotated directly (1):
- RGS14 (regulator of G protein signaling 14): involved in, IBA; IEA

Genes annotated directly: involved in, IEA (13):
CHRD NTRK2 MIR421 MIR342 MPP2 MIR545 MIR95 SYT12 NFATC4 MIR320 SLC8A3 STX4 MIR324

Genes annotated directly: involved in, IBA (6):
SLC24A2 GRIN2D SLC24A1 GRIN2B GRIN2C GRIN2A

Complexes and other annotated entities (1):
- miRNA (multiple genes): involved in, IEA
